Organism: Mus musculus
Source: Gene Ontology annotations
Aspect: biological process
Evidence codes: IEA electronic annotation; IGI genetic interaction; IMP mutant phenotype; ISO sequence orthology

Genes annotated directly (10):
- Ihh (Indian hedgehog): acts upstream of or within, IMP PMID:16935278
- Braf (B-Raf proto-oncogene, serine/threonine kinase): acts upstream of or within, IMP PMID:24733831
- Dkk1 (dickkopf WNT signaling pathway inhibitor 1): acts upstream of or within, IGI with Wnt3 PMID:18403408
- Ssbp3 (single-stranded DNA binding protein 3): involved in, IMP PMID:15857913
- Vps13b (vacuolar protein sorting 13B): acts upstream of or within, IMP PMID:37573958
- Ankrd11 (ankyrin repeat domain 11): acts upstream of or within, IMP PMID:17986521 | involved in, IEA
- Atp6ap2 (ATPase, H+ transporting, lysosomal accessory protein 2): involved in, IEA; ISO
- Wnt3 (WNT family member 3): acts upstream of or within, IGI with Dkk1 PMID:18403408
- Stra6 (stimulated by retinoic acid gene 6): involved in, ISO
- Flvcr1 (feline leukemia virus subgroup C cellular receptor 1): acts upstream of or within, IMP PMID:18258918

Further genes annotated to more specific terms (38):
Arid5b, Asph, Cdk2ap1, Col1a1, Crebbp, Crispld1, Crispld2, Csrnp1, Dlx5, Ep300, Kat6a, Lef1, Lrp6, Mmp2, Msx1, Nipbl, Nog, Pax9, Pdgfra, Plekha1, Prickle1, Ptpn11, Rab3gap1, Rras, Schip1,
Scx, Sgpl1, Ski, Specc1l, Tbx1, Tcf7l2, Tfap2a, Tgfb1, Tgfb2, Tgfb3, Tiparp, Twist2, Zfp950

GO term: head morphogenesis
The process in which the anatomical structures of the head are generated and organized. The head is the anterior-most division of the body.
Identifier: GO:0060323
Parent terms: is a anatomical structure morphogenesis; part of body morphogenesis; part of head development
Child terms with annotated genes: face morphogenesis (41)
